# Lip discoloration

Organism: Homo sapiens
Source: Human Phenotype Ontology gene annotations

Lightening or darkening of the lips from their usual coloring.

Genes with this phenotype in their diseases (2):
- CYB5A (cytochrome b5 type A): Autosomal recessive methemoglobinemia (ORPHA:621, frequent)
- CYB5R3 (cytochrome b5 reductase 3): Autosomal recessive methemoglobinemia (ORPHA:621, frequent)

Identifier: HP:0025118
Parent terms: is a Abnormal lip pigmentation
